Organism: Bos taurus
Source: Gene Ontology annotations
Aspect: molecular function
Evidence codes: IEA electronic annotation

Genes annotated directly (1):
- BMPR2: enables, IEA

GO term: activin receptor activity, type II
Combining with activin to initiate a change in cell activity; upon ligand binding, binds to and catalyses the phosphorylation of a type I activin receptor.
Identifier: GO:0016362
Synonyms: type II activin receptor activity
Parent terms: is a activin receptor activity
